# Epidermolysis bullosa

Organism: Homo sapiens
Source: Enrichr library Rare Diseases GeneRIF ARCHS4 Predictions
Set type: genes associated with a disease
Resource: https://www.ncbi.nlm.nih.gov/gene/about-generif

Genes (200):
COL17A1, PVR, NFE2L1, PLEC, P4HB, KCTD11, CAPNS1, MMP14, ADGRF4, HDLBP, GJB3, PXN, LAMB1, CAPN1, PLXNB2, SDF4, FLNB, ABCC1, RAD23B, NACC1, ZDHHC5, LAMC2, MARVELD1, ITGB6, GAS6,
TMEM63B, PLOD1, CDC42EP1, LAMB2, ADAM9, ITGA6, IFFO2, SYDE1, SLC12A4, EVC, RARG, PTPRK, SLC4A2, CPA4, PERP, DSG3, COL16A1, TIMP2, SZRD1, FLII, CENPB, DSP, FERMT1, CKAP4, KRT14,
AHNAK2, NIBAN2, DAPK3, COL7A1, SHC1, MYO1C, LRRC59, LIMA1, TAOK2, CDH3, CAST, JUP, EHD2, CHPF, KIRREL1, ADAM15, UPF1, PLCB3, SNX33, MRC2, LASP1, LTBP2, MYOF, GANAB, EIF4G1,
PTHLH, TNS4, PLXNA1, RPS6KA4, ERF, PNLIPRP3, SCAF1, LAMA3, TMBIM1, SEC61A1, EXT1, WDR1, BLTP2, MMP10, ITGB5, SUPT6H, KRT17, ITGA2, NDST1, SH3PXD2A, CAVIN1, CRIM1, CRTAP, PKM, LOXL2,
KRT6B, SFN, ACTN1, GJB5, RRBP1, SERINC2, OSMR, CLCA2, PKP1, LAMC1, AKT1, IRS1, LRP10, CAPN2, LAMP1, GPC1, FRMD6, GALNT2, CTNNA1, CDC42BPB, FKBP10, CALR, MAP3K6, MPRIP, ITGB1,
ECE1, SURF4, PTK7, CD151, SDC1, FLNA, INF2, SLC9A1, SLC39A7, ABL1, TINAGL1, SERPINH1, PXDN, SERPINB5, NOMO1, MGAT4B, NECTIN1, GIPC1, KRT75, ALS2CL, BCAR1, LMNA, MOGS, KRT6A, TPM4,
MYO1B, CLTB, TPD52L2, TP63, PIEZO1, GJB2, FZD6, SMTN, FSTL3, NT5E, ZC3H7B, SACK1H, ITGA3, ITPR3, CHPF2, SACK1G, BCL9L, IRF6, TRIO, COL5A1, RAB11FIP5, TUBB6, SEMA3F, TNFRSF12A, MYH9,
LAD1, CLIC4, FN1, ACTN4, MINK1, ANXA8L1, CNOT12, MICALL1, APP, FGFBP1, COL12A1, GPR87, ANKRD52, BMP1, KIF1C, KRT5, EXT2, LAMB3, DSC3, EPHA2, TRIM29, CEP170B, INPPL1, GPR107, PKP3
